Organism: Homo sapiens
Source: HGNC gene groups

Subgroup 1 (3):
- STAM2 (signal transducing adaptor molecule 2)
- HGS (hepatocyte growth factor-regulated tyrosine kinase substrate)
- STAM (signal transducing adaptor molecule)

Subgroup 2 (9):
MVB12A, MVB12B, TSG101, UBAP1, VPS28, VPS37A, VPS37B, VPS37C, VPS37D

Subgroup 3 (3):
SNF8, VPS25, VPS36

Subgroup 4 (12):
- CHMP1A (charged multivesicular body protein 1A)
- CHMP4B (charged multivesicular body protein 4B)
- CHMP1B (charged multivesicular body protein 1B)
- CHMP5 (charged multivesicular body protein 5)
- CHMP3 (charged multivesicular body protein 3)
- CHMP4C (charged multivesicular body protein 4C)
- CHMP2B (charged multivesicular body protein 2B)
- IST1 (IST1 factor associated with ESCRT-III)
- CHMP2A (charged multivesicular body protein 2A)
- CHMP4A (charged multivesicular body protein 4A)
- CHMP6 (charged multivesicular body protein 6)
- CHMP7 (charged multivesicular body protein 7)

Subgroup 5 (3):
VTA1 VPS4A VPS4B

Gene group: ESCRT complexes
The endosomal sorting complexes required for transport ( ESCRT ) machinery is made up of cytosolic protein complexes, known as ESCRT-0, ESCRT-I, ESCRT-II, and ESCRT-III. Together with a number of accessory proteins, these ESCRT complexes enable a unique mode of membrane remodeling that results in membranes bending/budding away from the cytoplasm. These ESCRT components have been isolated and studied in a number of organisms including yeast and humans.   The ESCRT machinery plays a vital role in a number of cellular processes including multivesicular body (MVB) biogenesis, cellular abscission, and viral budding. Multivesicular body (MVB) biogenesis is a process in which ubiquitin tagged proteins enter organelles called endosomes via the formation of vesicles. This process is essential for cells to destroy misfolded and damaged proteins. Without ESCRT machinery, these proteins can build up and lead to neurodegenerative disease. For example, abnormalities in ESCRT-III components can lead to neurological disorders such as hereditary spastic paraplegia (HSP). Cellular abscission, the process by which the membrane connecting two daughter cells is cleaved, is also mediated by ESCRT machinery. Without the ESCRT complexes, daughter cells could not separate and abnormal cells containing twice the amount of DNA would be generated. These cells would inevitably be destroyed through a process known as apoptosis. Lastly, viral budding, or the process by which specific types of viruses exit cells, may not occur in the absence of ESCRT machinery. This would inevitably prevent viruses from spreading from cell to cell. References: PMID:24456136.
Identifier: HGNC group 1111
Child terms with annotated genes: ESCRT-0 (3); ESCRT-I (9); ESCRT-II (3); ESCRT-III (12); ESCRT-IV (3)
